Organism: Saccharomyces cerevisiae S288C
Source: Gene Ontology annotations
Aspect: cellular component
Further genes annotated only to more specific terms: 1065
Evidence codes: IBA biological aspect of ancestor; IDA direct assay; IEA electronic annotation; NAS non-traceable author statement; TAS traceable author statement

Genes annotated directly (10):
- VPS5 (sorting nexin 1): located in, NAS PMID:9700157
- RAV1 (Rav1p): located in, NAS PMID:15090613; IEA
- PEP8 (retromer subunit PEP8): located in, NAS PMID:9700157
- TLG1 (Tlg1p): is active in, IBA | located in, IEA
- VPS35 (retromer subunit VPS35): located in, NAS PMID:9700157
- RAV2 (Rav2p): located in, NAS PMID:15090613
- VPS17 (retromer subunit VPS17): located in, NAS PMID:9700157; IEA
- RHO5 (Rho family GTPase RHO5): located in, IDA PMID:18216266
- VPS29 (retromer subunit VPS29): located in, NAS PMID:9700157
- SKP1 (SCF ubiquitin ligase subunit SKP1): located in, NAS PMID:15090613

Genes annotated directly: is active in, IBA (24):
- VAM3 (SNAP receptor VAM3)
- SED5 (t-SNARE syntaxin)
- VAM7 (Vam7p)
- MUM3 (Mum3p)
- TUL1 (ubiquitin-protein ligase TUL1)
- ALG2 (GDP-Man:Man(1)GlcNAc(2)-PP-dolichol alpha-1,3-mannosyltransferase)
- TLG2 (t-SNARE syntaxin TLG2)
- CST26 (putative acyltransferase)
- DAP1 (Dap1p)
- SSO2 (syntaxin)
- MLG1 (putative acyltransferase)
- PEP12 (SNAP receptor PEP12)
- SSO1 (syntaxin)
- SYN8 (syntaxin)
- YPT52 (Rab family GTPase YPT52)
- VPS21 (Rab family GTPase VPS21)
- YPT53 (Rab family GTPase YPT53)
- YPT10 (Rab family GTPase YPT10)
- VNX1 (calcium/hydrogen antiporter)
- VPH2 (Vph2p)
- YPT11 (Rab family GTPase YPT11)
- YPT1 (Rab family GTPase YPT1)
- YPT6 (Rab family GTPase YPT6)
- YHR022C (uncharacterized protein)

Genes annotated directly: located in, IEA (43):
APM1 APM2 APM3 APM4 APS2 APS3 ASG7 BET5 BSD2 CDC42 DID2 EMC5 ENT3 ERV41 ERV46 GOT1 KEX2 MDM12 MDM34 MMM1 MON2 MRL1 NVJ2 PIS1 PMR1
RET2 RET3 SEC22 SEN15 SEN2 SEN34 SEN54 SFT2 SNC1 SNC2 SRP101 TCA17 TRS20 TRS23 VPS24 VTI1 YIP1 YKT6

Complexes and other annotated entities (4):
- RAVE complex: located in, NAS PMID:15090613
- Retromer complex: located in, NAS PMID:9700157
- TAP42-RRD2-PPH21 phosphatase complex: located in, IDA PMID:16874307
- TAP42-RRD2-PPH22 phosphatase complex: located in, TAS PMID:16874307

GO term: endomembrane system
A collection of membranous structures involved in transport within the cell. The main components of the endomembrane system are endoplasmic reticulum, Golgi bodies, vesicles, cell membrane and nuclear envelope. Members of the endomembrane system pass materials through each other or though the use of vesicles.
Identifier: GO:0012505
Parent terms: is a cellular anatomical structure
Child terms with annotated genes: nuclear envelope (175); endosome (195); endoplasmic reticulum (713); Golgi apparatus (322); clathrin-coated pit (9); transport vesicle (48); retromer complex (6); nuclear outer membrane-endoplasmic reticulum membrane network (430)
